Gene set: Ino80 complex (GO:0031011)
Species: Saccharomyces cerevisiae
Database: YeastEnrichr library GO Cellular Component 2018
Set type: genes annotated to a Gene Ontology cellular component

Genes (15):
ACT1, ARP4, ARP5, ARP8, IES1, IES2, IES3, IES4, IES5, IES6, INO80, NHP10, RVB1, RVB2, TAF14
